Organism: Danio rerio
Source: FishEnrichr library GO Cellular Component 2018
Set type: genes annotated to a Gene Ontology cellular component

Genes (11):
- atp2a1 (ATPase sarcoplasmic/endoplasmic reticulum Ca2+ transporting 1)
- casq1a (calsequestrin 1a)
- casq1b (calsequestrin 1b)
- casq2 (calsequestrin 2)
- itpr1b (inositol 1,4,5-trisphosphate receptor, type 1b)
- itpr2 (inositol 1,4,5-trisphosphate receptor, type 2)
- itpr3 (inositol 1,4,5-trisphosphate receptor, type 3)
- jph1a (junctophilin 1a)
- jph1b (junctophilin 1b)
- jph2 (junctophilin 2)
- thbs4b (thrombospondin 4b)

Set: sarcoplasmic reticulum (GO:0016529)
